Disease: autosomal recessive distal hereditary motor neuronopathy 5
Species: Homo sapiens
Database: Rat Genome Database disease ontology annotations
Description: An autosomal recessive distal hereditary motor neuronopathy characterized by young adult onset of slowly progressive distal muscle weakness and atrophy resulting in gait impairment and loss of reflexes that has material basis in homozygous or compound heterozygous mutation in DNAJB2 on 2q35.
Identifier: DOID:0111214
Synonyms: autosomal recessive distal hereditary motor neuropathy 5; autosomal recessive distal spinal muscular atrophy 5; autosomal recessive distal spinal muscular atrophy type 5; distal spinal muscular atrophy type 5; DSMA5; HMNR5
Parent terms: is a autosomal recessive distal hereditary motor neuronopathy
Evidence codes: IAGP association of genotype and phenotype

Genes annotated directly (1):
- DNAJB2 (DnaJ heat shock protein family (Hsp40) member B2): IAGP from ClinVar; IAGP from OMIM; IAGP from ClinVar PMID:16199547; 8 more
